regulation of DNA-templated DNA replication initiation
Homo sapiens, Harmonizome dataset GO Biological Process Annotations 2023

Any process that modulates the frequency, rate or extent of initiation of DNA-dependent DNA replication; the process in which DNA becomes competent to replicate. In eukaryotes, replication competence is established in early G1 and lost during the ensuing S phase. (Gene Ontology, GO_0030174)

Link: http://amigo.geneontology.org/amigo/term/GO_0030174
Set type: biological process
Association: gene-biological process associations from curated gene annotations
Measurement: association by literature curation

Genes (13):
CDT1, GMNN, KAT7, MCIDAS, MCM2, MCM3, MCM4, MCM5, MCM6, MCM7, NBN, TICRR, WRNIP1
